KELLY
Homo sapiens, Harmonizome dataset CCLE Cell Line Gene Expression Profiles

Set type: cell line
Association: gene-cell line associations by differential expression of gene across cell lines
Measurement: gene expression by microarray

High expression (480):
EML5, MATR3, CNTNAP2, PLPPR5, CARTPT, COL6A6, PLPPR4, DOK4, UNC5C, RGS4, CHGA, CNTFR, RGS5, PITPNB, CYCS, THOC5, DNAJB7, TBX20, HTR1E, SLC8A3, LRRC63, LRRTM1, CAMKV, INTS7, ZNF704,
SULT4A1, CAMK4, CEP44, INSM2, NEFH, HAND1, P2RX3, PHYHIPL, SLC18A2, DNMT3A, NPY2R, ZNF660, CRYBB2P1, NDUFA5, DGKB, SLC18A1, DPP6, STMN2, MYCN, DBH, SCN1A, KIF26B, PAK5, HRH3, COX4I2,
SYT6, FAM13C, DBR1, FBXO8, NBEA, ST8SIA2, GATA2, TTC8, CTNNA2, KCNIP4, TTC9B, SLC6A2, NXPH1, TH, ACVR2B, SOWAHA, JPH4, GNG3, RBM48, IPO9, HAND2-AS1, RERG, RTL5, GRID1, CCDC181,
PRIMA1, TEX15, TRMT61B, KCNAB1, NSG2, ARC, NMNAT2, NEU4, SEPTIN3, YAE1, COLEC11, GUCA1A, ZAR1, CHRNA3, LUC7L3, MGC27345, ZMAT4, KIF21A, IGDCC3, PRLHR, KLK4, AACSP1, TRA2B, LOC100130700, STAC,
RFK, MAB21L1, PRPH, SUPT7L, PRAME, MRPS14, SMC3, HAND2, LRCH2, NR2C1, ZNF804A, FEV, SRSF7, LIN28B, CRH, MYCNOS, LINGO2, ARHGAP36, PCGF1, RPH3A, GAP43, GTF2I, WDR17, SPSB4, WDCP,
COXFA4, AARSD1, NUP133, TTBK1, RBFOX2, ETV3, GNAS, GRK3, GRIA2, SPOCK3, AGBL5, HNRNPU, ADGRB3, UTP25, ICA1, HS3ST5, ATXN10, IGF2-AS, GAL3ST3, ST13, FAM163A, RSPO1, DTL, DLK1, TLX2,
HNRNPD, FGF14-IT1, NT5C3B, IL11RA, LMO1, STMN4, DNAH14, CHCHD6, SGIP1, KLHL13, RIIAD1, DPYSL5, HNRNPDL, HPF1, EXO1, GRIK3, FOXN4, KCNJ12, CHRNB4, STOX2, MTCL3, AQP10, GLCCI1, RSBN1L, PGAM2,
ADAMTS9-AS2, RHBG, ADCYAP1R1, RALGDS, MTNAP1, GFRA2, AIMP1, DHX57, EXOC4, CCT8L2, LOC100507194, CCDC43, ZNF74, NSL1, CSDE1, NKAIN1, AKAIN1, TMEM35A, GDAP1L1, SLC10A4, PHOX2B, GRM8, MAB21L2, RRP15, SRSF12,
APC2, SLC4A8, CBX2, ZBTB40, ZNF620, SLC25A13, NEFM, PHOX2A, DLGAP2, RNPC3, ZNF124, LOC100506331, NAALAD2, SAMD14, BEX1, LRRN3, LINC01590, PHF21B, DGKI, UNC5B, KLHDC8B, SMDT1, SHD, PFDN4, KCNJ8,
MORF4L2, ANGEL2, CNTN1, MIOS, VSTM2L, RUFY3, TMEM132C, SERP2, TRIM24, TMEM108, FUS, CACNG7, ZC3HC1, LRRC58, TANC2, TWIST1, SLC35E2A, HIC2, ZNF485, TG, LUC7L, TBX2, THSD7B, KLHL17, CBX3,
C11orf96, CNKSR2, TMEM132E, MAD2L1, GPSM1, ENOX1, PCDHB10, CYP3A7, DDC, MYT1, RET, AMT, MAP2, FSD1, GTF3C2, HOXC4, FAIM2, TMEM145, FAM222A, SHF, KCNK9, MAP3K13, DPF1, DHX9, IFTAP,
KIAA1549, PCDHA3, ALK, SST, BEND5, PDE2A, WDR3, COIL, CNTN2, PKIA, DDX1, PAQR8, MEIS2, RIMBP2, PDXP, SKIC3, TSHB, AASDHPPT, ZNF146, SNU13, ZNF354C, CASKIN1, RTCB, OLFM3, TLX3,
FBLL1, ZNF92, TMEM130, LINC02381, NRXN2, GRK5, CNGB1, RNF112, CCNL2, SPACA1, TMPRSS11B, VPS33A, SHPRH, H3-3B, HUS1, ZC2HC1A, ZIC3, BCLAF1, CHRNA5, CRB2, IL7, LINC00112, DUSP12, EEF1A2, LRRTM2,
LRCH3, HTR3A, THUMPD2, TAF11, EIF3L, GPR83, NCAN, RIMS4, RADIL, ESRRG, CHGB, RIC3, TLCD3B, GRIK2, SORCS1, PDE4C, TMEM196, ZNF512, RAB3C, PFAS, FUZ, ADAMTS19, SRSF1, CACNA2D2, ZFYVE9,
HOXD13, SCG3, PRR14L, SLC7A14, INA, TAF9B, SMG8, LOC100506274, DCX, PCDHA2, CACNA1B, NNAT, FIMP1, SPAG9, DUSP26, LOC100134368, MACROH2A2, LOC286437, KIAA1586, GPATCH11, SPRTN, ZBED4, CADPS, GRIA4, KIF26A,
STXBP4, ZRANB2, SIKE1, RIPPLY2, DCTN4, TBX3, TFAP2B, ZNF667, ELAVL3, NOL11, TVP23A, GABRB3, C20orf204, ARK2C, ISL1, CRCP, TRIM17, NEK1, GALR1, ATRX, KIF25-AS1, LINC02210, ZNF670, RNF2, CLVS2,
CC2D2A, CEBPZ, LSM5, NCAM1, NCBP2, SYT11, UNC5A, OR3A2, HS3ST4, LOC100507391, C14orf132, LAMTOR3, HDHD5, ZNF781, GPR162, PPAT, PEG3-AS1, ID2, TAF3, EYA1, CENPK, DNA2, RCOR2, SOHLH1, PRRT2,
KIDINS220, ATP5PB, SPPL2C, MAP7D2, STAG2, TRAV17, ACTR3B, ACTL6A, ZNF695, SLC25A17, LANCL1, SYT14, GDAP1, LOC643355, GLCE, C6orf118, PI4KA, SRSF3, CNTN6, KCNT2, SMTNL2, WDR77, PCA3, SNCB, TAC3,
SUCO, ANKRD13B, ELMOD2, CHRM1, PPM1E, ATP6V1G2, SASS6, OR10H1, PPFIA2, METAP2, CUX2, ELAVL4, NMT1, MAP6, NDRG4, RIMS3, CCDC177, ANKS1A, CCSER1, LRRC4C, GATA3, ARHGEF15, TUBB2B, OPRL1, TMEM198,
TMEM170B, YPEL2, ZFHX2, TNNT2, LOC401176

Low expression (449):
TGOLN2, MAPKAPK2, RNF4, TAF10, TALDO1, TAFAZZIN, UVSSA, CCDC93, RNH1, ACTR1B, TNIP2, TMEM87B, AKR1C4, SLC38A4, TMEM127, FAM111A, MOB2, STX17, MEPCE, MYL5, SLC71A2, ACTR3, NPC2, PIGG, MARCHF2,
ANKRD13D, YBX3, FLJ35816, WDR1, RABGAP1L, SPSB2, MRPL17, SPTLC1, STT3A, IQGAP1, FAM3A, MTMR9LP, STARD6, NUDT22, PLEKHG4B, TOLLIP, VMA22, PACS2, MZT2A, PFKL, PPP1R35, RHOG, PPIL6, ARMC10, DUSP22,
IDNK, ALG2, SLC35F5, RPTN, TMEM63A, KRT10-AS1, RHBDF2, ARFIP2, FAM120A, BET1L, HLA-E, MAN2B2, LRRCC1, TMPRSS11E, CC2D1B, ACOT9, MRPS5, CINP, TAP1, PHKA2, LOC285768, HYAL3, ACP6, RAB3GAP1, HMGCL,
RNF181, ZNF557, P2RX4, STX4, CTBP1-DT, BCAP29, LITAF, TRIM25, MPPE1, MITD1, CMTM2, TDRD7, SLC17A5, GTF2H1, ACOX3, ZNFX1, UBXN4, ZFY-AS1, GAK, PCNX3, ECPAS, ELF4, PCSK7, SLC25A43, SAT1,
ZC3H12A, TPP1, NUP98, CFAP184, NR1H2, WHAMM, FYRD1, HMBS, S100A6, BAG5, CNOT11, TRAPPC14, H2BC3, PTBP3, RASSF7, KANSL3, TEP1, TXNDC11, POLD4, TAF6, DNAI7, PSME1, IL17RA, TMEM9B, ORAI1,
IRF3, MYC, HYOU1, TICAM1, KLHL36, SYPL1, PGAP2, LETM1, FAM168B, CBX3P2, TRAPPC4, LHCGR, ACTRT2, NMRK1, SHISA8, CTBP1, IQCN, PPP2R5A, INVS, MARCO, SETD3, COPS6, TLN1, NDST4, MT1X,
AKIP1, ISG15, TMEM250, TXNDC12, ZNF560, RIC8A, AP5B1, TNR, ADRB1, WARS1, DHH, HACD1, RIPPLY3, CRIPAK, SEC14L4, FUCA1, COG5, ADGRL4, M1AP, ANXA4, DNASE1L1, FUCA2, DTX3L, PILRB, LY6D,
UNC50, CDCA7L, ELOVL1, ARAP3, TK2, CSN3, NPAS1, DGKQ, COQ10B, FRAT1, CIAO1, MTLN, TMEM245, PPP1R26, ECI2, ZFYVE21, RCAN3, NADSYN1, FUOM, WIPF2, IRAK4, SPRYD3, DOP1B, PIGO, ELK4,
TRIM56, LY6G6E, EHBP1L1, RRBP1, TYR, LOC100506082, ZDHHC13, LDLRAP1, HOXB-AS3, FYCO1, SMPD1, PGAP6, AMBP, KRTAP4-5, TMEM179B, KRT10, LRP10, TSG101, TRIM38, LMAN2L, UGGT1, ILK, IL10RB, ZDHHC11, STYX,
LRRC47, GPR65, RGS22, PLEKHB2, CNNM4, WDR25, DAP, RNF144B, TXLNGY, TIPE2, EFCAB14, TRIM21, AQP5, PAFAH1B2, INSL4, LINC00526, TAP2, GNPTAB, ORM2, ANO2, RBCK1, COTL1, KHNYN, IL6R, LOC157273,
ZFP36L1, NTN1, ABITRAM, IRF2, C3AR1, PACS1, MIB2, FKBP15, CAPNS1, PPP3R1, CYB561A3, MYL12B, ERMAP, HLA-B, UBE2A, PFKFB3, FXYD1, RNF213, FCSK, SLC35A2, POFUT1, PKP4, RBM42, ZNF839, SFT2D2,
LAT2, MYL12A, TMEM185B, RXYLT1, CIB1, SCEL, TAPBP, WHRN, GALNS, ZSCAN4, PLEKHF2, SKAP2, IL4R, ARHGAP1, SUCLG1, FLII, RNPEPL1, CLYBL, NEUROG3, SLC25A5-AS1, TUT7, PSMB8, CLEC4D, FGF12, PSMD14,
SEC61B, PDXDC1, DNAJC25, PSMG2, SLC38A11, ADD1, ELF1, CHST7, RAP2B, IL1RAP, MOB3A, STAM2, PERP, KRT33B, HES5, TESK2, SERINC3, KCNC2, CARD19, FCGR3B, BBOF1, PVRIG, GRIN2A, RNF149, HLA-C,
LOC100505920, CFLAR, ERCC6L2, FAHD2A, GPR15LG, TMSB4Y, TRADD, AQP9, ADRB2, PTPN18, RAD51B, GPR108, NAIF1, TECPR2, TTC7A, PLA2G4F, PHRF1, PARP12, SWI5, MEP1B, CHMP1B, PGLS, SLC10A3, MVP, HBE1,
FHIP1B, MGAT1, ARCN1, ODAPH, SRPRA, SLC12A9, RREB1, LMO7, LAMP2, TMBIM4, SOX21, SIMC1, EDEM2, CSRP3, SPACA9, ZNHIT1, MYO1F, DDX43, PRXL2C, CAP1, PTH, TRIM5, CCK, PRKAG1, DIAPH1,
IRF9, AMMECR1L, CEP104, TRAM1, PABIR1, HEXB, CHI3L1, RIPK1, SMARCA2, GGTA1P, OLIG3, STK3, ZDHHC23, CRHR2, S100A8, ADGRF4, NLRC5, CEMIP2, FCER2, OSTF1, SPA17, ITPR3, CD99, METTL27, SLC9A8,
KLHDC1, ANKRD35, CARS1, RCOR1, MRPL23, C14orf119, TMEM134, RAB32, ANXA11, IPPK, PRM3, AGPAT3, CD99P1, TEX36, PYCR3, AHNAK2, SP100, TSLIG2, PHLDA2, KRCC1, NXT2, TBC1D9B, ZNF662, HGFAC, UBALD1,
LINC00290, GLI4, CHRNA10, SLC44A1, TRIM47, HPSE2, IRF1, YWHAB, PIGV, DDIT3, TANK, MAVS, PLA2G15, SAP130, TMEM116, MBOAT1, TSPAN10, CLIP1, COPB1, TMSB10, TRAM2, RFX2, ANKRD10, DTX2
